# fissured tongue

Organism: Homo sapiens
Source: Rat Genome Database disease ontology annotations
Evidence codes: IAGP association of genotype and phenotype

The occurrence of of breaks or slits in the tissue of the dorsal surface of the TONGUE.

Genes annotated directly (6):
- CYP11B1 (cytochrome P450 family 11 subfamily B member 1): IAGP from ClinVar PMID:23940125
- ECEL1 (endothelin converting enzyme like 1): IAGP from ClinVar PMID:23261301
- MRTFB (myocardin related transcription factor B): IAGP from ClinVar PMID:37013900
- NSD2 (nuclear receptor binding SET domain protein 2): IAGP from ClinVar PMID:23823660
- TP63 (tumor protein p63): IAGP from ClinVar PMID:25741868
- VPS13B (vacuolar protein sorting 13 homolog B): IAGP from ClinVar PMID:25741868

Identifier: DOID:11514
Synonyms: congenital fissure of tongue; congenital plicated tongue; fissured tongues; fissure of tongue; Furrowed Tongue; Furrowed Tongues
Parent terms: is a tongue disease
